ubiquitin-dependent protein catabolic process via the C-end degron rule pathway
Gallus gallus, Gene Ontology annotations

The chemical reactions and pathways resulting in the breakdown of a protein or peptide covalently tagged with ubiquitin, via the DesCEND (destruction via C-end degron) pathway. In the DesCEND pathway, C-terminal residues (C-end degrons) in substrates are recognized by Cul2-RING and Cul4-RING E3 ligases, whereupon the substrates are linked to ubiquitin and then delivered to the proteasome for degradation. C-end degrons can be present in full-length proteins, truncated proteins or proteolytically cleaved forms.

Identifier: GO:0140627
Synonyms: DesCEND
Parent terms: is a proteasome-mediated ubiquitin-dependent protein catabolic process
Aspect: biological process
Evidence codes: IBA biological aspect of ancestor; IEA electronic annotation; ISS sequence or structural similarity

Genes annotated directly (3):
- DCAF12L2 (DDB1 and CUL4 associated factor 12 like 2): involved in, ISS
- ELOB (elongin B): involved in, IBA; IEA
- FEM1B (fem-1 homolog B): involved in, IEA; ISS

Genes annotated directly: involved in, IEA (8):
- CUL4A (cullin 4A)
- FEM1A (fem-1 homolog A)
- FEM1C (fem-1 homolog C)
- KLHDC1 (kelch domain containing 1)
- KLHDC10 (kelch domain containing 10)
- KLHDC2 (kelch domain containing 2)
- KLHDC3 (kelch domain containing 3)
- RBX1 (ring-box 1)
